isopentenyl-diphosphate delta-isomerase activity
Drosophila melanogaster, Gene Ontology annotations

Catalysis of the reaction: isopentenyl diphosphate = dimethylallyl diphosphate.

Identifier: GO:0004452
Synonyms: isopentenyl-diphosphate D-isomerase activity
Parent terms: is a intramolecular oxidoreductase activity, transposing C=C bonds
Aspect: molecular function
Evidence codes: IBA biological aspect of ancestor; IEA electronic annotation; ISS sequence or structural similarity

Genes annotated directly (1):
- Idi (Isopentenyl-diphosphate delta isomerase): enables, IEA; IBA; ISS PMID:22758915
